Organism: Homo sapiens
Source: Human Protein Atlas

Genes (38):
- SLC37A2 (solute carrier family 37 member 2)
- SLC35A2 (solute carrier family 35 member A2)
- SLC2A8 (solute carrier family 2 member 8)
- SLC35A1 (solute carrier family 35 member A1)
- SLC2A12 (solute carrier family 2 member 12)
- SLC5A1 (solute carrier family 5 member 1)
- SLC2A4 (solute carrier family 2 member 4)
- SLC35B4 (solute carrier family 35 member B4)
- SLC2A10 (solute carrier family 2 member 10)
- SLC35A3 (solute carrier family 35 member A3)
- SLC2A3 (solute carrier family 2 member 3)
- SLC5A9 (solute carrier family 5 member 9)
- SLC60A2 (solute carrier family 60 member 2)
- SLC37A3 (solute carrier family 37 member 3)
- SLC35A4 (solute carrier family 35 member A4)
- SLC50A1 (solute carrier family 50 member 1)
- AKT2 (AKT serine/threonine kinase 2)
- SLC5A2 (solute carrier family 5 member 2)
- SLC2A1 (solute carrier family 2 member 1)
- SLC2A5 (solute carrier family 2 member 5)
- SLC35C1 (solute carrier family 35 member C1)
- SLC35D2 (solute carrier family 35 member D2)
- PEA15 (proliferation and apoptosis adaptor protein 15)
- SLC35D3 (solute carrier family 35 member D3)
- SLC2A11 (solute carrier family 2 member 11)
- SLC2A7 (solute carrier family 2 member 7)
- RFT1 (RFT1 glycolipid translocator homolog)
- AKT1 (AKT serine/threonine kinase 1)
- SLC2A6 (solute carrier family 2 member 6)
- SLC45A1 (solute carrier family 45 member 1)
- SLC5A11 (solute carrier family 5 member 11)
- SLC2A2 (solute carrier family 2 member 2)
- SLC2A14 (solute carrier family 2 member 14)
- SLC35D4 (solute carrier family 35 member D4)
- SLC5A10 (solute carrier family 5 member 10)
- SLC35D1 (solute carrier family 35 member D1)
- SLC37A1 (solute carrier family 37 member 1)
- SLC35A5 (solute carrier family 35 member A5)

Gene class: Sugar transport
